Therapeutic Target Database, literature-reported target

Drugs by highest clinical status
Investigative: Nicotinamide-Adenine-Dinucleotide (inhibitor)

Function: Catalyzes the reversible adenylation of nicotinate mononucleotide (NaMN) to nicotinic acid adenine dinucleotide (NaAD).
EC number: EC 2.7.7.18
Class: Kinase
Synonyms: nadD of Pseudomonas aeruginosa; Nicotinic acid mononucleotide adenylyltransferase of Pseudomonas aeruginosa; Nicotinatemononucleotide adenylyltransferase of Pseudomonas aeruginosa; Nicotinate-nucleotide adenylyltransferase of Pseudomonas aeruginosa; NaMN-Atase; NaMN adenylyltransferase of Pseudomonas aeruginosa; NaMN AT of Pseudomonas aeruginosa; Deamido-NAD(+) pyrophosphorylase of Pseudomonas aeruginosa; Deamido-NAD(+) diphosphorylase of Pseudomonas aeruginosa
Gene: Pseudo nadD
Target: Pseudomonas Nicotinate-nucleotide adenylyltransferase (Pseudo nadD)
